Organism: Homo sapiens
Source: GenCC gene-disease validity submissions

Genes (1):
- MSH5 (mutS homolog 5): strong (autosomal recessive, Labcorp Genetics (formerly Invitae)) PMID:34755185; strong (autosomal recessive, PanelApp Australia) PMID:9916805 PMID:24970489

Disease: spermatogenic failure 74
Identifier: MONDO:0030972
